VPS36 (Saccharomyces cerevisiae): relations recorded in curated interaction databases

VPS36 interacts with ADH7 (IntAct) [PMID 16554755]; CCR4 (BioGRID) [PMID 29158339]; OLA1 (IntAct) [PMID 16554755]; SNF8 (IntAct/BioGRID) [PMID 10688190, 11283351, 15086794, 15329733, 15469844, 16371348 and 4 more]; SSA2 (IntAct) [PMID 19536198]; VPS24 (IntAct) [PMID 23063125]; VPS25 (IntAct/BioGRID) [PMID 11283351, 15086794, 15329733, 15469844, 16554755, 18719252 and 3 more]; VPS28 (IntAct/BioGRID) [PMID 15086794, 16615893, 16615894, 17215868, 22579254].
VPS36 is in a complex with SNF8 (IntAct) [PMID 14681455, 17450176]; VPS25 (IntAct) [PMID 14681455, 17450176].